Set: PMC7136968-EMMM-12-e11466-s004.xlsx-GeneSets-CAF Down - Prostate CAF Vs Prostate Fb - GSE68164
Species: Homo sapiens
Database: Enrichr library Rummagene signatures
Study: PMC7136968, GSE68164
Set type: gene sets mined from supplementary tables of open-access papers
Resource: https://rummagene.com/

Labelled down (281):
HERC3, MYO1B, SERPINF1, BDKRB1, PRR5L, OXTR, USP46, PDE8B, NLK, ALKAL2, CYTL1, GREM1, NYNRIN, MMP10, SHOC2, HSPE1, IGF2, EPSTI1, CXCL3, PTN, HBB, CD14, CEACAM5, HS3ST3A1, SLC25A36,
ABHD5, FBLN5, NET1, PNKD, BST2, NXT2, ERICH5, AOX1, B4GALT4, C3, GLIS3, CEACAM1, SGCG, CYGB, PGRMC2, NABP1, LAMB1, ECM2, ALKAL1, JUP, BST1, TBX3, ACKR4, ACSL5, GGH,
CLDN11, ZNF394, KIF26B, SSH2, CEACAM7, PROSER2, SAMD11, SLC16A14, KLHL23, PNMA2, SLC38A2, KITLG, PAPPA, L1CAM, PRDM8, LMCD1, PSG8, DENND2A, RDH10, SARM1, ASS1, CXCL6, ARHGAP28, PRXL2A, OSTC,
SLC2A12, MN1, CHRM2, KISS1, ANGPT1, VWA5A, NDN, ALPK2, CADM1, FOXQ1, SHC3, SLC22A4, ALDH1A1, LYPD1, TSPAN13, STOX2, AKR1B1, S100A4, FAM89A, MMP12, STXBP2, CIBAR1, FZD2, TEK, FGF2,
CSMD2, FLRT3, PRDM1, FOXF2, BPGM, MFAP2, USP53, PDE3B, SPON1, IRAK3, EXO5, SERINC2, SLC39A8, TRPV2, SLC38A4, BMP2, PTGR2, PLEKHA6, SELENOP, GPR137B, ICAM1, PSG7, SBSPON, DENND1B, MCOLN2,
TMEM170B, CLIC6, ADAMTS9, ADAMTS5, RBP1, ATP8B4, LACTB, TMEM237, RASGRP1, IGF2BP3, ALDH1A3, PSG9, FAM117B, ID1, GBP2, CTSC, SULF2, KANK1, PRICKLE2, CAND1, SEMA3E, ABCC6, LUM, HINT3, NTN4,
FZD4, TP53I11, CFD, EBF3, UBASH3B, SCUBE3, C1QTNF1, CXCL5, PSG3, RCAN1, SRGN, NR1H4, CEACAM4, PCSK1N, CCDC170, CDK18, RAB27B, GBP1, SNRK, ASPA, WNT5B, RAPH1, CXCL1, PENK, PCDHB2,
SC5D, HLA-DMA, GASK1B, PMEPA1, EMILIN2, CHN1, SEMA4D, IVNS1ABP, MEDAG, PTDSS1, NAP1L3, OAF, RASL11B, RAB8B, FABP4, CEMIP, RECK, ELL2, TM6SF2, BTBD3, CXCL2, KYNU, ADGRG1, GPNMB, LDB2,
LOXL3, ANO1, CARD9, PLAC9, LHFPL6, MMP1, RHOU, PSG1, TFAP2A, CABCOCO1, NDFIP2, UST, BMP6, CLEC1A, INKA2, CGA, TIMP3, FILIP1L, VTN, UGDH, CYP26B1, CEACAM3, OPN3, PSG6, PRPS1,
MGP, LGALS8, TMEM176A, IRX3, MFAP5, PSG4, BDKRB2, ID2, MASP1, GBP3, SMYD3, PAPLN, CASP1, RARS2, SLC1A1, EFNA1, CEACAM21, CCDC85A, RASSF1, MMP3, STK38, ACKR3, RGS2, KRT7, HBD,
SLC22A15, DSP, CD1D, VGLL3, ADAMTS1, SLC40A1, KIT, ORC3, DOCK8, TMEM176B, ZNF365, ANXA3, ADM, SERPING1, OLFML3, GLDN, PEAR1, PLAC8, PAQR3, P3H2, TCF12, POMC, CCND2, FRAS1, PROM1,
CEACAM6, LAMA4, SRPX2, ZFHX2, GPRC5C, PDE4B
